# ANKRD13D

Organism: Homo sapiens
Source: miEAA, miRTarBase mature

microRNAs (2):
- hsa-miR-331-3p
- hsa-miR-505-3p
